GOBP_DELAMINATION
Homo sapiens, MSigDB 2026.2.Hs, GO biological process

delamination

Exact source: GO:0060232

Members (7):
AKNA TRPV4 CDSN SPI1 METTL3 ABCA12 YTHDF2
